Organism: Mus musculus
Source: DIANA-TarBase v9

Targets supported by HITS-CLIP (1):
Dhx15

microRNA: mmu-miR-181d-3p
